Transcription factor: sem-2 (Transcription factor sem-2) (part 3 of 5)
Species: Caenorhabditis elegans
Database: TF2DNA, genes with a predicted binding site upstream

Predicted targets, continued:
gcs-1, gcsh-1, gcsh-2, gcst-1, gcy-1, gcy-11, gcy-12, gcy-13, gcy-14, gcy-18, gcy-19, gcy-2, gcy-20, gcy-21, gcy-22, gcy-23, gcy-25, gcy-29, gcy-3, gcy-33, gcy-35, gcy-4, gcy-6, gcy-7, gcy-8,
gdh-1, gegf-1, gei-13, gei-14, gei-17, gei-6, gem-1, gem-4, gen-1, ger-1, gex-2, gex-3, gex-4, gfat-2, gfi-1, gfi-2, gfl-1, ghi-1, gid-1, gid-2, gid-7, gid-8, gip-1, gip-2, gipc-1,
gipc-2, git-1, gkow-1, gla-3, glam-1, glam-2, glam-3, glam-4, glam-5, glb-10, glb-11, glb-12, glb-13, glb-14, glb-18, glb-19, glb-2, glb-22, glb-23, glb-25, glb-28, glb-29, glb-31, glb-32, glb-34,
glb-4, glb-5, glb-8, glb-9, glc-1, glct-1, glct-2, glct-5, glct-6, gld-2, gld-3, gld-4, gldc-1, gldi-1, gldi-10, gldi-11, gldi-3, gldi-4, gldi-7, gldi-8, gldi-9, glel-1, glf-1, glh-2, glh-3,
glit-1, gln-5, gln-6, glna-1, glna-2, glna-3, glo-1, glo-3, glo-4, glod-4, glp-1, glp-4, glr-1, glr-10, glr-8, glr-9, glrx-10, glrx-21, glrx-5, glt-1, glt-3, glt-4, glt-5, glt-6, glt-7,
gly-1, gly-10, gly-14, gly-15, gly-17, gly-18, gly-19, gly-2, gly-20, gly-5, gly-8, gmap-1, gmap-2, gmd-2, gmeb-2, gmeb-3, gmps-1, gna-1, gna-2, gnrr-1, gnrr-3, gnrr-6, gnrr-7, gob-1, golg-2,
golg-4, golg-5, gon-1, gon-2, gon-4, gop-1, gop-2, gop-3, gopc-1, gos-28, got-1.2, got-1.3, got-2.2, gpa-11, gpa-12, gpa-14, gpa-15, gpa-18, gpa-3, gpa-4, gpa-6, gpa-7, gpa-8, gpa-9, gpaa-1,
gpc-1, gpch-1, gpcp-1, gpd-1, gpd-4, gpdh-1, gpdh-2, gphr-1, gpla-1, gpn-1, gpr-1, gpr-158, gpr-2, gpx-1, gpx-2, gpx-3, gpx-4, gpx-6, gpx-7, gras-1, grd-10, grd-11, grd-14, grd-15, grd-16,
grd-2, grd-5, grd-9, grdn-1, grh-1, grk-2, grl-1, grl-11, grl-12, grl-13, grl-14, grl-15, grl-16, grl-17, grl-18, grl-19, grl-2, grl-21, grl-22, grl-25, grl-26, grl-27, grl-28, grl-30, grl-31,
grl-8, grl-9, gro-1, grp-1, grsp-1, grsp-2, grsp-3, grsp-4, grwd-1, gskl-1, gskl-2, gsnl-1, gsp-3, gsp-4, gsr-1, gss-1, gst-1, gst-10, gst-11, gst-12, gst-13, gst-14, gst-17, gst-19, gst-2,
gst-20, gst-22, gst-24, gst-29, gst-30, gst-31, gst-32, gst-33, gst-34, gst-37, gst-4, gst-40, gst-41, gst-42, gst-5, gst-6, gst-8, gstk-1, gstk-2, gsto-2, gta-1, gtap-1, gtap-2, gtbp-1, gtf-2A2,
gtf-2E1, gtf-2F2, gtf-2H2C, gtf-2H3, gtl-2, gtnt-1, gtnt-10, gtnt-11, gtnt-12, gtnt-14, gtnt-17, gtnt-18, gtnt-19, gtnt-2, gtnt-20, gtnt-24, gtnt-25, gtnt-27, gtnt-29, gtnt-3, gtnt-30, gtnt-31, gtnt-32, gtnt-33, gtnt-34,
gtnt-36, gtnt-37, gtnt-38, gtnt-39, gtnt-40, gtnt-41, gtnt-42, gtnt-43, gtnt-44, gtnt-47, gtnt-48, gtnt-50, gtnt-51, gtnt-52, gtnt-53, gtnt-56, gtnt-57, gtnt-58, gtnt-8, gtr-1, gtsf-1, guk-1, gur-3, gur-4, gur-5,
gyf-1, gyg-1, gyg-2, H01G02.4, H01M10.1, H02F09.2, H02F09.3, H03E18.1, H03E18.2, H04D03.2, H04D03.4, H04D03.6, H04J21.1, H04M03.3, H05C05.1, H05C05.2, H05C05.4, H05L14.1, H05L14.2, H05O09.3, H06H21.36, H06I04.3, H06I04.5, H06I04.6, H08J11.2,
H08J19.1, H08M01.1, H10D12.2, H10D18.1, H10D18.6, H11E01.2, H11E01.3, H12D21.11, H12D21.3, H12D21.9, H12I13.1, H12I13.3, H12I13.5, H12I19.116, H13N06.2, H13N06.7, H14A12.3, H14A12.5, H17B01.2, H18N23.2, H19J13.2, H20E11.2, H20E11.3, H20J04.6, H21P03.10,
H23L24.1, H23N18.5, H23N18.6, H25K10.1, H25K10.2, H25K10.4, H25P06.5, H27A22.1, H27M09.5, H29C22.1, H31B20.1, H31B20.2, H32K16.2, H34I24.1, H34I24.2, H35B03.1, H35N09.1, H37A05.2, H37A05.4, H38K22.6, H38K22.7, H39E20.1, H39E23.3, H41C03.1, H41C03.2,
H41C03.3, H42K12.3, H43I07.1, haao-1, hach-1, hacl-1, haf-1, haf-2, haf-7, hal-2, hal-3, ham-1, ham-2, ham-3, hap-1, har-1, hars-1, hasp-1, hbl-1, hch-1, hcp-1, hcp-2, hcp-3, hcp-4, hcp-6,
hda-10, hda-11, hda-2, hda-4, hda-5, hdl-2, hecw-1, helq-1, hen-1, henn-1, her-1, herc-1, herd-1, heri-1, hex-1, hex-2, hex-3, hgap-2, hgo-1, hgrs-1, hhat-1, hhat-2, hid-1, hif-1, hil-1,
hil-3, hil-6, hil-8, him-1, him-10, him-17, him-3, him-4, him-5, him-6, hinf-1, hint-1, hint-3, hip-1, hir-1, hira-1, his-11, his-12, his-15, his-16, his-27, his-28, his-31, his-32, his-34,
his-38, his-39, his-40, his-42, his-43, his-44, his-45, his-46, his-48, his-49, his-50, his-55, his-56, his-59, his-60, his-61, his-62, his-63, his-64, his-67, his-68, his-69, his-7, his-70, his-72,
his-73, his-8, hizr-1, hlb-1, hlh-1, hlh-11, hlh-12, hlh-13, hlh-14, hlh-15, hlh-17, hlh-19, hlh-25, hlh-26, hlh-27, hlh-28, hlh-29, hlh-31, hlh-32, hlh-33, hlh-34, hlh-6, hmbx-1, hmg-1.2, hmg-11,
hmg-12, hmg-20, hmg-4, hmg-5, hmgs-1, hmit-1.1, hmit-1.3, hmp-1, hmr-1, homt-1, hop-1, hosl-1, hot-2, hot-4, hot-5, hot-7, hot-8, hpd-1, hphd-1, hpl-1, hpl-2, hpo-11, hpo-12, hpo-2, hpo-25,
hpo-29, hpo-30, hpo-31, hpo-32, hpo-33, hpo-37, hpo-38, hpo-39, hpo-40, hpo-6, hpo-7, hpo-9, hpr-17, hprt-1, hpx-2, hrde-1, hrde-2, hrde-4, hrdl-1, hrg-1, hrg-10, hrg-11.3, hrg-13, hrg-14, hrg-4,
hrg-6, hrg-7, hrg-9, hrpc-1, hrpf-1, hrpk-1, hrpk-2, hrpl-1, hrpr-1, hsb-1, hsd-2, hsd-3, hse-5, hsf-1, hsf-2, hsp-1, hsp-12.2, hsp-12.6, hsp-16.2, hsp-16.20, hsp-16.21, hsp-16.41, hsp-17, hsp-3, hsp-4,
hsp-43, hsp-70, hsp-75, hsp-90, hsr-9, hst-1, hst-6, htas-1, htip-2, htp-2, htz-1, hum-10, hum-2, hum-4, hum-5, hum-6, hus-1, hut-1, hxk-2, hyl-1, hyl-2, hyls-1, hzl-1, iars-1, iars-2,
icap-1, icl-1, icln-1, icmt-1, idh-1, idh-2, idha-1, idhb-1, idhg-2, idi-1, idpa-3, idpb-1, idpb-4, idpb-5, idpc-3, idpc-4, idpc-7, idpp-1, idpp-12, idpp-13, idpp-14, idpp-2, idpp-3, idpp-4, idpp-5,
idpp-6, idpp-9, ifa-1, ifa-3, ifa-4, ifas-1, ifb-1, ifb-2, ifc-1, ifc-2, ifd-1, ifd-2, ife-2, ife-3, ife-5, ifet-1, iff-1, iff-2, ifg-1, ifo-1, ift-20, ift-74, ift-81, ifta-1, ifta-2,
ify-1, igcm-2, igdb-2, igdb-3, igeg-1, iglr-2, ilc-17.1, ilcr-1, ilcr-2, ile-2, ilkp-1, ilys-2, ilys-3, ilys-5, ilys-6, ima-2, ima-3, imb-1, imb-3, immp-1, immt-1, immt-2, imp-1, imph-1, ina-1,
inf-1, inft-2, inpp-1, inpp-5K, ins-1, ins-10, ins-11, ins-12, ins-13, ins-14, ins-15, ins-16, ins-17, ins-20, ins-21, ins-22, ins-26, ins-27, ins-29, ins-3, ins-33, ins-35, ins-36, ins-37, ins-38,
ins-39, ins-6, ins-7, ins-9, insc-1, inso-1, ints-1, ints-11, ints-13, ints-2, ints-4, ints-7, ints-8, ints-9, inx-11, inx-15, inx-16, inx-17, inx-18, inx-19, inx-20, inx-22, inx-3, inx-6, inx-9,
ipgm-1, ipla-2, ipla-3, ipla-4, ipla-6, ipla-7, ipp-5, ippk-1, irg-1, irg-2, irg-3, irg-5, irk-2, irk-3, irld-11, irld-13, irld-14, irld-15, irld-16, irld-20, irld-21, irld-22, irld-23, irld-24, irld-25,
irld-26, irld-28, irld-29, irld-30, irld-31, irld-34, irld-35, irld-40, irld-43, irld-45, irld-47, irld-48, irld-5, irld-53, irld-55, irld-56, irld-57, irld-58, irld-6, irld-60, irld-62, irld-65, irld-66, irld-7, irld-8,
iscu-1, ist-1, istr-1, isy-1, itm-2, itr-1, itx-1, ivns-1, jac-1, jbts-14, JC8.16, JC8.4, jip-1, jkk-1, jmjc-1, jmjd-1.2, jmjd-2, jmjd-3.2, jmjd-4, jmjd-5, jnk-1, josd-1, jtr-1, jud-4, jun-1,
K01A11.1, K01A11.3, K01A12.2, K01A12.4, K01A2.3, K01A2.4, K01A2.5, K01A2.6, K01A6.4, K01A6.5, K01A6.7, K01A6.8, K01B6.4, K01C8.2, K01D12.10, K01D12.15, K01D12.5, K01D12.7, K01D12.9, K01F9.2, K01G12.3, K01H12.4, K02A2.1, K02A6.3, K02B12.2,
K02B12.6, K02B2.6, K02B7.3, K02B9.3, K02C4.2, K02C4.5, K02D10.2, K02D10.8, K02D3.1, K02D3.2, K02E10.5, K02E10.7, K02E11.10, K02E11.11, K02E11.3, K02E11.4, K02E11.5, K02E11.6, K02E2.11, K02E2.8, K02E7.1, K02E7.10, K02E7.4, K02E7.6, K02F2.5,
K02F3.12, K02F3.2, K02F3.9, K02F6.1, K02F6.3, K02F6.5, K02F6.6, K02F6.7, K02G10.15, K02H11.9, K03A1.4, K03A11.1, K03A11.5, K03B4.1, K03B4.2, K03B4.6, K03B4.8, K03B4.9, K03B8.11, K03B8.14, K03B8.6, K03C7.3, K03D3.5, K03H1.11, K03H4.2,
K03H6.4, K04A8.10, K04A8.2, K04A8.3, K04C1.2, K04C1.3, K04C1.5, K04C2.2, K04C2.3, K04C2.5, K04C2.7, K04E7.1, K04F1.1, K04F1.8, K04F1.9, K04F10.1, K04F10.2, K04F10.3, K04F10.7, K04G11.1, K04G11.3, K04G2.12, K04G2.4, K04G2.9, K04G7.1,
K04H8.2, K05B2.2, K05C4.10, K05C4.2, K05C4.3, K05C4.4, K05C4.7, K05C4.9, K05F1.1, K05F1.10, K05F1.9, K05F6.12, K05F6.14, K05F6.4, K05G3.1, K05G3.2, K06A1.2, K06A4.10, K06A4.2, K06A4.6, K06A4.7, K06A5.2, K06A9.2, K06A9.3, K06B4.15,
K06B4.4, K06B9.2, K06B9.4, K06C4.7, K06G5.3, K06H6.1, K06H6.2, K06H6.5, K06H6.6, K06H7.1, K06H7.2, K06H7.7, K06H7.8, K07A1.1, K07A1.13, K07A1.15, K07A1.3, K07A1.5, K07A12.5, K07A12.8, K07B1.4, K07B1.7, K07B1.8, K07C11.10, K07C5.2,
K07C5.3, K07D4.4, K07D4.5, K07E1.1, K07E12.2, K07E3.9, K07E8.1, K07E8.6, K07F5.12, K07F5.14, K07F5.15, K07F5.16, K07F5.17, K07F5.7, K07F5.8, K07G5.5, K07G6.1, K07H8.11, K07H8.12, K07H8.5, K07H8.7, K07H8.8, K08A2.2, K08B12.3, K08B4.7,
K08B5.2, K08C7.1, K08C7.7, K08C9.1, K08C9.10, K08C9.2, K08C9.6, K08C9.9, K08D10.10, K08D10.13, K08D10.14, K08D10.5, K08D10.9, K08D12.3, K08D8.1, K08D8.10, K08D8.11, K08D8.12, K08D8.2, K08D8.3, K08D8.5, K08D8.7, K08D9.5, K08D9.9, K08E4.2,
K08E4.4, K08E4.8, K08E7.5, K08E7.6, K08E7.8, K08F11.1, K08F4.12, K08F4.3, K08F4.5, K08F9.1, K08F9.3, K08F9.4, K08H10.10, K08H10.6, K08H2.10, K08H2.3, K08H2.4, K08H2.5, K08H2.7, K09A11.1, K09A9.6, K09A9.8, K09B11.4, K09C4.1, K09C4.10,
K09C4.2, K09C4.4, K09C4.6, K09C4.7, K09C6.10, K09C6.2, K09C6.3, K09C6.6, K09C8.2, K09C8.7, K09C8.8, K09C8.9, K09D9.1, K09D9.11, K09D9.12, K09D9.9, K09E2.1, K09E2.2, K09E2.3, K09E3.4, K09E3.7, K09E4.1, K09E4.4, K09E9.3, K09E9.7,
K09F5.1, K09F5.4, K09F6.10, K09F6.11, K09F6.4, K09F6.5, K09F6.7, K09G1.1, K09G1.3, K09H11.11, K09H11.15, K09H11.4, K09H11.5, K09H11.6, K09H9.1, K09H9.7, K09H9.8, K10B3.1, K10B3.5, K10B4.1, K10C2.2, K10C2.6, K10C2.7, K10C2.8, K10C3.4,
K10C3.5, K10C8.4, K10C9.1, K10D11.2, K10D11.4, K10D11.6, K10D11.7, K10D2.8, K10D3.4, K10D3.8, K10D6.3, K10D6.4, K10F12.6, K10F12.7, K10G4.10, K10G4.15, K10G4.16, K10G4.3, K10G4.5, K10G6.5, K10G9.2, K10H10.10, K10H10.12, K10H10.4, K10H10.5,
K10H10.6, K10H10.7, K10H10.9, K11C4.1, K11C4.2, K11D12.11, K11D12.12, K11D12.13, K11D12.6, K11D12.7, K11D12.8, K11D2.1, K11D2.4, K11E4.1, K11E4.6, K11E8.7, K11G9.5, K11H12.1, K11H12.5, K11H12.6, K11H12.7, K11H12.8, K11H12.9, K11H3.2, K11H3.3,
K11H3.4, K12B6.11, K12B6.4, K12B6.6, K12C11.1, K12C11.3, K12C11.5, K12C11.6, K12D12.4, K12D12.5, K12D9.1, K12H4.3, K12H4.5, K12H4.6, K12H4.7, K12H6.10, K12H6.7, K12H6.8, kars-1, kbp-2, kbp-3, kbp-4, kbp-5, kbrl-1, kca-1,
kcc-1, kcc-2, kcc-3, kcmf-1, kcnl-1, kcnl-2, kcnl-3, kcnl-4, kdin-1, kdp-1, kel-10, kel-3, kel-8, ketn-1, kgb-1, kin-1, kin-10, kin-14, kin-15, kin-18, kin-19, kin-2, kin-20, kin-21, kin-24,
kin-30, kin-32, kin-33, kin-5, klc-1, kle-2, klf-1, klf-3, klo-1, klo-2, klp-12, klp-15, klp-17, klp-20, klp-3, klp-6, klp-7, kmo-1, kmo-2, knl-1, knl-2, knl-3, kola-2, kola-3, kola-4,
kpc-1, kqt-1, kqt-3, kreg-1, krr-1, ksr-1, ksr-2, kvs-1, kvs-2, kvs-3, kvs-5, kxd-1, kynu-1, laat-1, lab-1, lact-1, lact-2, lact-4, lact-5, lact-6, lact-7, lact-8, lact-9, laf-1, lag-1,
lag-2, lagr-1, lam-1, lam-2, lam-3, lap-2, larp-5, lars-1, lars-2, lat-2, latd-1, lbp-2, lbp-3, lbp-4, lbp-5, lbp-7, lbp-8, lbp-9, lcmt-1, ldb-1, ldh-1, ldp-1, lec-1, lec-10, lec-11,
lec-12, lec-2, lec-5, lec-6, lect-2, lelo-1, lelo-2, lelo-3, lelo-4, lem-2, lep-2, let-19, let-23, let-355, let-363, let-383, let-391, let-418, let-522, let-611, let-630, let-653, let-70, let-716, let-721,
let-754, let-756, let-765, let-805, let-858, let-92, let-99, letm-1, lev-10, lev-11, lev-8, lfe-2, lgc-1, lgc-11, lgc-12, lgc-14, lgc-18, lgc-19, lgc-21, lgc-23, lgc-24, lgc-25, lgc-26, lgc-27, lgc-28,
lgc-29, lgc-30, lgc-31, lgc-32, lgc-34, lgc-35, lgc-37, lgc-38, lgc-39, lgc-4, lgc-40, lgc-41, lgc-42, lgc-44, lgc-47, lgc-49, lgc-5, lgc-50, lgc-51, lgc-52, lgc-54, lgc-55, lgc-56, lgc-58, lgc-6,
lgc-7, lgc-8, lgc-9, lge-1, lgg-1, lgg-2, lgl-1, lgmn-1, lgx-1, lhfp-4, lhpp-1, lid-1, lido-1, lido-10, lido-12, lido-17, lido-18, lido-3, lido-6, lido-9, lig-4, lim-8, lin-12, lin-13, lin-14,
lin-15B, lin-18, lin-23, lin-24, lin-25, lin-26, lin-28, lin-29, lin-33, lin-36, lin-38, lin-40, lin-41, lin-42, lin-44, lin-46, lin-48, lin-5, lin-52, lin-53, lin-54, lin-59, lin-61, lin-65, lin-66,
lin-9, linc-121, linc-29, linc-4, linc-97, lipl-1, lipl-2, lipl-3, lipl-4, lipl-5, lipl-8, lips-10, lips-14, lips-16, lips-17, lips-2, lips-5, lips-7, lips-8, lipt-1, lir-2, lis-1, lit-1, lite-1, lmbr-1,
lmd-1, lmd-2, lmd-4, lmd-5, lmn-1, lmp-1, lmp-2, lmtr-2, lmtr-3, lmtr-5, lnkn-1, lnp-1, lon-1, lon-3, lonp-1, lonp-2, lotr-1, lpd-5, lpd-8, lpd-9, lpl-1, lpr-2, lpr-3, lpr-5, lpr-7,
lro-1, lron-1, lron-11, lron-13, lron-14, lron-2, lron-3, lron-5, lron-6, lron-7, lron-8, lron-9, lrp-1, lrpc-1, lrpr-1, lrr-1, lrx-1, lsd-1, lsl-1, lsm-1, lsm-5, lsm-6, lsm-8, lst-4, lsy-12,
lsy-13, lsy-22, lsy-27, ltah-1.1, ltd-1, lurp-1, lurp-2, lurp-3, lury-1, lys-1, lys-10, lys-4, lys-5, lys-6, lys-8, lys-9, M01A12.4, M01B2.10, M01B2.12, M01B2.13, M01B2.8, M01D7.9, M01E10.3, M01E11.1, M01E5.1,
M01E5.2, M01E5.3, M01E5.4, M01F1.4, M01F1.8, M01G12.14, M01G12.7, M01G12.9, M01G4.1, M01G5.1, M01H9.3, M01H9.4, M01H9.5, M02A10.1, M02B1.3, M02B1.4, M02B7.2, M02B7.7, M02D8.2, M02D8.5, M02D8.7, M02E1.1, M02F4.1, M02F4.2, M02H5.8,
M03A1.3, M03A1.8, M03A8.3, M03B6.1, M03B6.3, M03B6.4, M03C11.1, M03C11.3, M03C11.6, M03D4.4, M03E7.1, M03E7.2, M03E7.3, M03F4.4, M03F4.6, M03F8.5, M03F8.7, M04B2.4, M04B2.7, M04C3.1, M04C3.2, M04C3.5, M04C9.1, M04C9.2, M04C9.3,
M04D5.1, M04D5.3, M04D5.4, M04D8.4, M04D8.5, M04D8.7, M05B5.1, M05B5.3, M05B5.7, M05D6.1, M05D6.2, M05D6.3, M05D6.9, M106.2, M106.3, M110.3, M110.8, M110.9, M116.1, M116.2, M117.1, M142.5, M142.8, M151.2, M151.3,
M151.7, M151.9, M153.3, M153.5, M162.5, M162.7, M163.10, M163.11, M163.5, M163.6, M163.7, M163.8, M163.9, M176.4, M176.5, M18.6, M195.2, M195.4, M199.134, M199.7, M199.8, M199.9, M28.10, M28.2, M28.4,
M28.8, M28.9, M57.1, M57.2, M57.3, M6.11, M6.4, M60.4, M60.6, M7.12, M7.8, M70.1, M70.2, M70.3, M88.3, M88.4, maa-1, mab-10, mab-20, mab-21, mab-3, mab-5, mab-7, mac-1, maco-1,
madd-4, madf-1, madf-2, madf-5, madf-6, madf-9, mafr-1, mage-1, magi-1, magu-1, mai-1, mai-2, mak-1, mals-1, mam-1, mam-3, mam-4, mam-5, mam-6, mam-7, maoc-1, map-2, maph-1.1, maph-1.3, maph-9,
mapk-15, marc-1, marc-3, marc-5, marc-6, marg-1, mars-1, mask-1, mat-1, math-1, math-11, math-14, math-15, math-16, math-17, math-18, math-19, math-21, math-23, math-24, math-25, math-27, math-29, math-3, math-30,
math-31, math-32, math-33, math-35, math-37, math-39, math-4, math-40, math-41, math-42, math-43, math-44, math-46, math-47, math-49, math-5, math-50, math-6, math-7, math-8, math-9, mau-2, mau-8, max-1, max-2,
mbd-2, mbf-1, mbk-2, mboa-1, mboa-2, mboa-3, mboa-4, mboa-5, mboa-7, mbr-1, mbtr-1, mbug-1, mca-1, mca-2, mca-3, mcat-1, mce-1, mcm-10, mcm-2, mcm-3, mcm-3AP, mcp-1, mcrs-1, mct-1, mct-2,
mct-3, mcu-1, mdf-1, mdf-2, mdl-1, mdt-1.2, mdt-10, mdt-11, mdt-15, mdt-17, mdt-18, mdt-19, mdt-22, mdt-27, mdt-28, mdt-29, mdt-30, mdt-31, mdt-4, mdt-6, mdt-9, mec-15, mec-18, mec-2, mec-3,
mec-4, mec-5, mec-6, mec-7, mec-9, med-2, mef-2, mei-1, meic-1, mek-1, mek-2, mel-26, mel-28, mel-46, melo-2, melo-3, memb-1, memb-2, memi-1, memi-2, memi-3, memo-1, mes-1, mes-2, mes-3,
mes-4, mes-6, mesp-1, metl-1, metl-13, metl-18, metl-2, metl-9, metr-1, mev-1, mex-1, mex-3, mex-5, mex-6, mfsc-1, mfsd-10, mfsd-11, mfsd-12, mfsd-13.1, mfsd-13.2, mfsd-6, mfsd-8.1, mfsd-8.2, mfsd-8.3, mfsd-8.4,
mfsd-8.5, mgl-1, mgl-2, mgl-3, mib-1, mics-1, micu-3, mif-1, mif-2, mif-3, mig-15, mig-17, mig-18, mig-2, mig-21, mig-22, mig-23, mig-32, mig-39, mig-5, mig-6, miga-1, mihp-1, mina-1, mip-1,
mip-2, miro-1, miro-2, mis-12, misc-1, miz-1, mjl-1, mkk-4, mks-1, mksr-1, mksr-2, mlc-2, mlc-3, mlc-4, mlc-5, mlc-7, mlck-1, mlk-1, mlp-1, mls-2, mlst-8, mlt-10, mlt-2, mlt-8, mlt-9,
mltn-1, mltn-10, mltn-11, mltn-12, mltn-13, mltn-2, mltn-3, mltn-4, mltn-5, mltn-6, mltn-7, mltn-8, mltn-9, mma-1, mmaa-1, mmab-1, mmad-1, mml-1, mnp-1, mnr-1, moag-4, mob-1, mob-2, mob-3, mob-4,
moc-1, mocs-1, mod-1, mod-5, mog-1, mog-2, mog-3, mog-4, mog-5, mogs-1, molo-1, mom-1, mom-2, mom-4, mom-5, moma-1, mop-25.1, mop-25.2, mpc-1, mpc-2, mpdu-1, mpk-1, mpk-2, mppa-1, mppb-1,
mps-4, mpst-2, mpst-3, mpst-4, mpz-3, mpz-4, mpz-5, mpz-6, mrck-1, mre-11, mrp-2, mrp-3, mrp-4, mrp-5, mrp-6, mrp-7, mrp-8, mrpl-11, mrpl-13, mrpl-16, mrpl-18, mrpl-2, mrpl-21, mrpl-22, mrpl-23,
mrpl-24, mrpl-28, mrpl-34, mrpl-35, mrpl-36, mrpl-37, mrpl-4, mrpl-40, mrpl-41, mrpl-47, mrpl-49, mrpl-50, mrpl-51, mrpl-53, mrpl-54, mrpl-55, mrps-10, mrps-11, mrps-12, mrps-14, mrps-16, mrps-17, mrps-18.C, mrps-18A, mrps-18B,
mrps-18C, mrps-2, mrps-21, mrps-22, mrps-23, mrps-24, mrps-26, mrps-27, mrps-30, mrps-34, mrps-5, mrps-6, mrps-7, mrt-1, msd-1, msd-2, msd-3, msd-4, msh-2, msi-1, msp-10, msp-113, msp-19, msp-3, msp-32,
msp-33, msp-38, msp-40, msp-50, msp-53, msp-56, msp-59, msp-63, msp-64, msp-76, msp-77, msp-78, msp-79, msp-81, mspn-1, msrp-2, msrp-3, msrp-4, msrp-5, msrp-6, msrp-7, mstr-2, mtch-1, mtcl-1, mtcu-1,
mtcu-2, mtd-1, mter-4, mth-2, mthf-1, mtig-1, mtk-1, mtl-1, mtm-1, mtm-10, mtm-6, mtm-9, mtp-18, mtpn-1, mtr-4, mtre-1, mtrf-1L, mttu-1, mtx-2, mua-3, mua-6, mul-1, mus-101, mut-14, mut-16,
mutd-1, mvb-12, mxl-1, mxl-2, mxl-3, myo-1, myo-2, myo-3, myo-5, myo-6, myrf-1, myrf-2, mys-4, nabp-1, nac-3, nanp-1, nap-1, nape-1, nas-10, nas-12, nas-14, nas-16, nas-17, nas-2, nas-20,
nas-21, nas-22, nas-25, nas-28, nas-29, nas-31, nas-36, nas-38, nas-4, nas-5, nas-8, nas-9, nasp-1, natc-1, nath-10, nbet-1, nca-2, ncam-1, ncap-1, ncbp-1, ncbp-2, nceh-1, nck-1, ncr-2, ncs-1,
ncs-4, ncs-5, ncs-7, ncx-3, ncx-4, ncx-6, ncx-7, ncx-8, ndab-2, ndc-80, ndg-4, ndk-1, ndnf-1, ndrr-1, ndua-5, ndua-7, ndua-8, ndub-10, ndub-2, ndub-3, ndub-5, ndub-6, ndub-7, ndub-8, nduf-11,
nduf-2.2, nduf-6, nduf-9, ndus-8, nduv-2, nduv-3, ndx-1, ndx-2, ndx-3, ndx-6, ned-8, nefr-1, nekl-1, nekl-2, nekl-3, nemt-1, nep-1, nep-10, nep-11, nep-12, nep-13, nep-14, nep-15, nep-16, nep-17,
nep-18, nep-21, nep-22, nep-23, nep-24, nep-25, nep-3, nep-4, nep-5, nep-7, nep-8, nepr-1, neto-1, nex-1, nex-2, nex-3, nfi-1, nfki-1, nfs-1, nfya-1, nfyc-1, ngat-1, ngn-1, ngp-1, nhj-1,
nhl-1, nhl-2, nhr-10, nhr-101, nhr-103, nhr-105, nhr-107, nhr-108, nhr-109, nhr-11, nhr-110, nhr-111, nhr-114, nhr-115, nhr-116, nhr-12, nhr-120, nhr-123, nhr-125, nhr-127, nhr-128, nhr-129, nhr-13, nhr-130, nhr-132,
nhr-134, nhr-135, nhr-136, nhr-137, nhr-138, nhr-139, nhr-14, nhr-141, nhr-143, nhr-144, nhr-147, nhr-148, nhr-15, nhr-150, nhr-152, nhr-154, nhr-155, nhr-157, nhr-16, nhr-164, nhr-165, nhr-166, nhr-168, nhr-172, nhr-173,
nhr-174, nhr-175, nhr-176, nhr-177, nhr-178, nhr-179, nhr-180, nhr-181, nhr-182, nhr-185, nhr-188, nhr-19, nhr-192, nhr-193, nhr-195, nhr-197, nhr-198, nhr-199, nhr-201, nhr-202, nhr-203, nhr-205, nhr-206, nhr-207, nhr-208,
nhr-209, nhr-210, nhr-211, nhr-213, nhr-214, nhr-215, nhr-217, nhr-219, nhr-221, nhr-222, nhr-225, nhr-226, nhr-229, nhr-23, nhr-231, nhr-233, nhr-234, nhr-235, nhr-238, nhr-241, nhr-242, nhr-243, nhr-245, nhr-246, nhr-248,
nhr-249, nhr-25, nhr-253, nhr-254, nhr-255, nhr-256, nhr-257, nhr-259, nhr-260, nhr-263, nhr-264, nhr-266, nhr-267, nhr-269, nhr-271, nhr-273, nhr-274, nhr-275, nhr-276, nhr-277, nhr-278, nhr-28, nhr-281, nhr-282, nhr-283,
nhr-286, nhr-287, nhr-288, nhr-290, nhr-291, nhr-3, nhr-30, nhr-31, nhr-32, nhr-34, nhr-35, nhr-37, nhr-38, nhr-39, nhr-4, nhr-41, nhr-42, nhr-43, nhr-46, nhr-47, nhr-51, nhr-52, nhr-53, nhr-55, nhr-56,
nhr-57, nhr-58, nhr-59, nhr-60, nhr-62, nhr-67, nhr-68, nhr-69, nhr-7, nhr-70, nhr-71, nhr-72, nhr-74, nhr-76, nhr-77, nhr-8, nhr-84, nhr-86, nhr-87, nhr-88, nhr-89, nhr-9, nhr-90, nhr-91, nhr-94,
nhr-99, nhx-3, nhx-5, nhx-6, nhx-8, nhx-9, nid-1, nifk-1, nipa-1, nipi-3, nipi-4, nit-1, nkat-1, nkb-1, nkb-2, nkb-3, nkcc-1, nlf-1, nlg-1, nlp-1, nlp-10, nlp-101, nlp-119, nlp-13, nlp-14,
nlp-16, nlp-19, nlp-20, nlp-22, nlp-25, nlp-27, nlp-29, nlp-30, nlp-31, nlp-32, nlp-33, nlp-35, nlp-36, nlp-39, nlp-40, nlp-41, nlp-43, nlp-45, nlp-47, nlp-49, nlp-50, nlp-51, nlp-52, nlp-53, nlp-56,
nlp-58, nlp-59, nlp-6, nlp-60, nlp-61, nlp-62, nlp-63, nlp-66, nlp-67, nlp-70, nlp-76, nlp-79, nlp-8, nlp-82, nlp-89, nlp-9, nlp-90, nlp-99, nlt-1, nmad-1, nmat-1, nmat-2, nmgp-1, nmr-1, nmt-1,
nmtn-1, nmur-1, nmur-2, nmur-3, nmy-1, nnt-1, noah-2, nobh-1, nog-1, nol-10, nol-16, nol-56, nol-58, nol-9, nola-3, nonu-1, nop-1, nos-2, nos-3, nosr-1, npax-3, npax-4, nphp-1, nphp-2, nphp-4,
npp-1, npp-10, npp-12, npp-14, npp-15, npp-16, npp-18, npp-19, npp-2, npp-20, npp-21, npp-22, npp-23, npp-24, npp-25, npp-27, npp-5, npp-6, npp-8, npr-10, npr-12, npr-13, npr-14, npr-15, npr-16,
npr-17, npr-18, npr-19, npr-2, npr-20, npr-22, npr-24, npr-27, npr-28, npr-29, npr-3, npr-33, npr-35, npr-36, npr-37, npr-38, npr-39, npr-41, npr-45, npr-5, npr-8, nprl-3, nprt-1, nra-4, nrd-1,
nrde-2, nrde-4, nrfl-1, nrps-1, nrsn-1, nrx-1, nse-1, nse-4, nsf-1, nspa-1, nspa-2, nspa-3, nspa-4, nspa-5, nspb-1, nspb-10, nspb-11, nspb-12, nspb-2, nspb-3, nspb-4, nspb-6, nspb-7, nspb-8, nspb-9,
nspd-10, nspd-2, nspd-3, nspd-4, nspd-5, nspd-6, nspd-8, nspd-9, nspe-1, nspe-3, nspe-4, nspe-6, nspe-8, nspf-1, nspf-2, nspf-3, nspg-1, nspg-10, nspg-11, nspg-13, nspg-14, nspg-3, nspg-7.1, nspg-7.2, nspg-8,
nsph-1.2, nsph-2, nsph-3.1, nsph-3.2, nsph-4.3, nssp-1, nssp-12, nssp-14, nssp-15, nssp-17, nssp-18, nssp-19, nssp-21, nssp-22, nssp-23, nssp-24, nssp-25, nssp-28, nssp-3, nssp-33, nssp-34, nssp-35, nssp-36, nssp-41, nssp-42,
nssp-45, nssp-46, nssp-48, nssp-5, nssp-51, nssp-52, nssp-53, nssp-54, nssp-55, nssp-56, nssp-58, nssp-59, nssp-6, nssp-60, nssp-61, nssp-64, nssp-65, nssp-66, nssp-70, nssp-71, nssp-72, nssp-73, nssp-74, nssp-75, nssp-76,
nssp-77, nssp-78, nssp-80, nssp-81, nssp-83, nssp-85, nssp-86, nssp-87, nssp-88, nssp-90, nssp-91, nst-1, nstp-1, nstp-10, nstp-4, nstp-5, nstp-6, nstp-7, nstp-9, nsun-2, nsun-4, nsy-7, nta-1, ntc-1, nte-1,
nte-2, ntfc-1, ntl-2.2, ntl-3, ntl-4, ntl-9, ntr-1, ntr-2, nuaf-1, nuaf-5, nuaf-6, nubp-1, nuc-1, nucb-1, nucl-1, nud-1, nud-2, numr-1, numr-2, nuo-1, nuo-2, nuo-5, nuo-6, nurf-1, nxf-1,
nxnr-1, nxt-1, nyn-2, nyn-3, oac-10, oac-11, oac-14, oac-15, oac-20, oac-21, oac-23, oac-24, oac-25, oac-26, oac-28, oac-29, oac-3, oac-31, oac-38, oac-39, oac-4, oac-40, oac-41, oac-45, oac-46,
oac-49, oac-5, oac-50, oac-51, oac-53, oac-54, oac-55, oac-6, oac-60, oac-8, oac-9, oatr-1, obr-2, obr-3, obr-4, ocam-1, ocr-1, ocr-3, oct-1, oct-2, octr-1, odd-1, odd-2, odr-1, odr-10,
odr-2, odr-3, odr-4, odr-7, odr-8, oef-1, oga-1, ogr-2, ogt-1, oig-1, oig-2, oig-3, oig-5, oig-8, ola-1, old-1, old-2, oma-1, oma-2, ooc-3, ooc-5, ops-1, ora-1, orai-1, orc-5,
osg-1, osgn-1, osm-1, osm-11, osm-5, osm-6, osm-7, osm-8, osm-9, osr-1, ost-1, osta-1, osta-3, ostf-4, otpl-1, otpl-2, otpl-3, otpl-4, otpl-5, otpl-6, otpl-7, otub-1, otub-2, oxa-1, paa-1,
pab-2, pabp-2, pac-1, pacl-1, pacs-1, pad-2, paf-2, pafo-1, pag-3, paic-1, pak-1, pak-2, pal-1, pals-1, pals-10, pals-11, pals-14, pals-16, pals-17, pals-18, pals-19, pals-20, pals-22, pals-23, pals-24,
pals-28, pals-3, pals-30, pals-32, pals-34, pals-36, pals-39, pals-4, pals-5, pals-6, pals-7, pals-8, pals-9, paml-1, paml-2, pamn-1, pana-1, panl-2, pap-1, pap-3, paqr-1, paqr-2, paqr-3, par-2, par-3,
par-4, par-5, parg-1, parn-1, parn-2, parp-1, parp-2, pars-1, pars-2, pas-3, pas-4, pas-7, pash-1, pat-2, pat-3, pat-4, pat-9, patr-1, pax-1, paxt-1, pbo-4, pbo-5, pbs-1, pbs-4, pbs-7,
pcbd-1, pcca-1, pccb-1, pcdr-1, pcf-11, pck-2, pcmd-1, pcp-1, pcp-2, pcp-3, pcp-4, pcs-1, pct-1, pcyt-1, pcyt-2.1, pcyt-2.2, pdcd-2, pde-12, pde-2, pde-4, pde-5, pdha-1, pdhb-1, pdhk-2, pdi-2,
pdi-3, pdi-6, pdk-1, pdl-1, pdp-1, pdtf-1, pdxk-1, pdzd-8, peb-1, pef-1, pei-1, pek-1, peli-1, pelo-1, pen-2, pepm-1, pept-1, pept-2, perm-2, perm-3, perm-4, perm-5, pes-1, pes-10, pes-23,
pes-4, pes-5, pezo-1, pfas-1, pfd-1, pfd-4, pfd-5, pfd-6, pfk-1.1, pfk-1.2, pfkb-1.2, pfn-2, pfn-3, pfs-2, pfut-1, pgal-1, pgam-5, pgap-2, pgap-3, pges-2, pghm-1, pgk-1, pgl-1, pgl-2, pgm-1,
pgm-2, pgm-3, pgp-1, pgp-10, pgp-11, pgp-13, pgp-2, pgp-3, pgp-4, pgp-6, pgp-7, pgp-8, pgph-1, pgph-2, pgph-3, pgrn-1, pgs-1, pha-4, phac-1, phaf-1, phat-1, phat-2, phat-4, phat-5, phat-6,
phb-1, phb-2, phdh-1, phf-15, phf-30, phf-31, phf-32, phf-33, phf-5, phip-1, phka-1, phlp-2, pho-1, pho-10, pho-12, pho-13, pho-14, pho-4, pho-5, pho-6, pho-7, pho-8, pho-9, php-3, phy-2,
phy-3, picc-1, pid-1, pid-2, pid-3, pid-4, pif-1, pifk-1A, pifk-1B, pig-1, piga-1, pigb-1, pigc-1, pigg-1, pigm-1, pigo-1, pigq-1, pigt-1, pigu-1, pigx-1, piit-1, pik-1, piki-1, pin-2, pink-1
